GO0045603 positive regulation of endothelial cell differentiation
Rattus norvegicus, miEAA, miRWalk GO mature

microRNAs (1):
rno-miR-34a-5p
